Adenia volkensii: curated Gene Ontology annotations
Source: UniProt-GOA
Evidence codes: EXP inferred from experiment

rRNA N-glycosylase activity (molecular function, GO:0030598)
- volk38 (Volkensin): enables, EXP PMID:14686924; enables, EXP PMID:16997573; enables, EXP PMID:3932357
